# Multicentric reticulohistiocytosis

Organism: Homo sapiens
Source: Enrichr library Rare Diseases AutoRIF ARCHS4 Predictions
Set type: genes associated with a disease
Resource: https://amp.pharm.mssm.edu/geneshot/

Genes (200):
ABCD1, ACP2, ACP5, ACSL1, ADA2, ADAP2, ADGRE2, ADORA2A, AMPD3, ANXA11, AOAH, APOBR, ARAP1, ARHGAP31, ARHGEF11, ARRB2, BCL3, C1QA, C1QC, C3AR1, C5AR1, CAPG, CAPZB, CCR1, CCR5,
CCRL2, CD14, CD163, CD4, CD40, CD68, CD86, CEBPB, CH507-9B2.1, CHMP4B, CHST11, CLEC5A, CMKLR1, CREG1, CSF1R, CTSA, CTSB, CTSD, CTSH, CTSL, CTSS, CTSZ, CXCL16, CXCL3, CYBB,
CYP27A1, CYTH4, DHX58, DRAM1, EFHD2, EHBP1L1, EHD1, ELF4, ELL, EMILIN2, ENG, FCER1G, FCGR2B, FCGRT, FERMT3, FLVCR2, FOLR2, FPR3, FTL, FUCA1, FURIN, GAA, GM2A, GNAI2, GPR84,
GRAMD1A, GRN, HCK, HCLS1, HEXB, HK3, HMOX1, ICAM1, IER3, IFI30, IFNGR2, IL10RA, IL1RN, IRF5, ITGAM, ITGAX, KCNK13, KCNQ1, LACTB, LAMP1, LAPTM5, LGALS9, LGMN, LHFPL2, LILRB1,
LILRB2, LILRB3, LILRB4, LILRB5, LITAF, MAN2B1, MAPKAPK2, METRNL, MGAT1, MMP19, MMP9, MOB3C, MPEG1, MSC, MYO9B, NCF2, NCKAP1L, NFKB1, NFKB2, NFKBIE, NINJ1, NPC2, NPL, NR1H3, NUCB1,
OGFR, OSCAR, PFKFB3, PIK3AP1, PIK3R5, PILRA, PIM3, PLA2G7, PLAUR, PLEKHM2, PLEKHO1, PLEKHO2, PPM1M, PPP1R18, PRKCD, PSAP, RAB35, RAB7B, RAPGEF1, RELB, RHOG, RNASE1, RNF19B, RPS6KA1, SBNO2,
SH3BP1, SIGLEC1, SIGLEC9, SIRPA, SLAMF8, SLC15A3, SLC2A6, SLC37A2, SLC43A2, SLC49A3, SLC7A7, SLCO2B1, SPHK1, SPI1, SQOR, SRC, STAB1, STK40, STX11, STXBP2, TBXAS1, TCIRG1, TGFB1, THEMIS2, TICAM1,
TLN1, TLR2, TMBIM1, TMEM127, TMEM51, TNFAIP2, TNFRSF14, TNFRSF1B, TNFSF13, TNIP1, TOM1, TPP1, TRAF1, TREM2, TRIM25, TRIP10, TRPM2, TYMP, TYROBP, UNC93B1, VASP, VAV1, VSIG4, ZC3H12A, ZNF710
